Organism: Rattus norvegicus
Source: Reactome, Enrichment Map gene sets
Note: members projected from human orthologs

Genes (55):
- Runx1 (RUNX family transcription factor 1)
- Psmd7 (proteasome 26S subunit, non-ATPase 7)
- Psma2 (proteasome 20S subunit alpha 2)
- Psmb6l1 (proteasome 20S subunit beta 6 like 1)
- Tal1 (TAL bHLH transcription factor 1, erythroid differentiation factor)
- Ccnh (cyclin H)
- Psmd3 (proteasome 26S subunit, non-ATPase 3)
- Psmd8 (proteasome 26S subunit, non-ATPase 8)
- Psmd1 (proteasome 26S subunit, non-ATPase 1)
- Gata2 (GATA binding protein 2)
- Ubbl1 (ubiquitin B like 1)
- Psmd13 (proteasome 26S subunit, non-ATPase 13)
- Mnat1 (MNAT1 component of CDK activating kinase)
- Psmc2 (proteasome 26S subunit, ATPase 2)
- Abl1 (ABL proto-oncogene 1, non-receptor tyrosine kinase)
- Psmc3 (proteasome 26S subunit, ATPase 3)
- Cdk7 (cyclin-dependent kinase 7)
- Yap1 (Yes1 associated transcriptional regulator)
- Gata3 (GATA binding protein 3)
- Psmb1 (proteasome 20S subunit beta 1)
- Psmc1 (proteasome 26S subunit, ATPase 1)
- Psma6 (proteasome 20S subunit alpha 6)
- Itch (itchy E3 ubiquitin protein ligase)
- Tcf12 (transcription factor 12)
- Psma7 (proteasome 20S subunit alpha 7)
- Psmb6 (proteasome 20S subunit beta 6)
- Psmb3 (proteasome 20S subunit beta 3)
- Gata1 (GATA binding protein 1)
- Psma5 (proteasome 20S subunit alpha 5)
- Psmd11 (proteasome 26S subunit, non-ATPase 11)
- Psmc6 (proteasome 26S subunit, ATPase 6)
- Psma3 (proteasome 20S subunit alpha 3)
- Psmd2 (proteasome 26S subunit ubiquitin receptor, non-ATPase 2)
- Psmb5 (proteasome 20S subunit beta 5)
- Psmb7 (proteasome 20S subunit beta 7)
- Tcf3 (transcription factor 3)
- Psmd6 (proteasome 26S subunit, non-ATPase 6)
- Tp73 (tumor protein p73)
- Psmb2 (proteasome 20S subunit beta 2)
- Psmc4 (proteasome 26S subunit, ATPase 4)
- Rps27a (ribosomal protein S27a)
- Lmo2 (LIM domain only 2)
- Ldb1 (LIM domain binding 1)
- Psma4 (proteasome 20S subunit alpha 4)
- Cbfb (core-binding factor subunit beta)
- Psmc5 (proteasome 26S subunit, ATPase 5)
- Lmo3 (LIM domain only 3)
- Ubb (ubiquitin B)
- Psmd14 (proteasome 26S subunit, non-ATPase 14)
- Adrm1 (ADRM1 26S proteasome ubiquitin receptor)
- Psmd12 (proteasome 26S subunit, non-ATPase 12)
- Psmb4 (proteasome 20S subunit beta 4)
- Psma1 (proteasome 20S subunit alpha 1)
- Ubc (ubiquitin C)
- Kmt2a (lysine methyltransferase 2A)

Pathway: RUNX1 regulates transcription of genes involved in differentiation of HSCs
Identifier: 10186783
